positive regulation of natural killer cell mediated cytotoxicity
Xenopus tropicalis, Gene Ontology annotations

Any process that activates or increases the frequency, rate or extent of natural killer cell mediated cytotoxicity.

Identifier: GO:0045954
Synonyms: positive regulation of natural killer cell mediated cell death; positive regulation of natural killer cell mediated cell killing; positive regulation of NK cell mediated cell death; positive regulation of NK cell mediated cell killing; positive regulation of NK cell mediated cytotoxicity; up regulation of natural killer cell mediated cytotoxicity
Parent terms: is a positive regulation of leukocyte mediated cytotoxicity; is a positive regulation of natural killer cell mediated immunity; is a regulation of natural killer cell mediated cytotoxicity
Regulates: positively regulates natural killer cell mediated cytotoxicity
Child terms with annotated genes: positive regulation of natural killer cell mediated cytotoxicity directed against tumor cell target (1); susceptibility to natural killer cell mediated cytotoxicity (2)
Aspect: biological process
Evidence codes: IBA biological aspect of ancestor; IEA electronic annotation

Genes annotated directly (1):
- rasgrp1 (RAS guanyl releasing protein 1): involved in, IBA

Genes annotated directly: acts upstream of or within, IEA (8):
- LOC100490602 (natural cytotoxicity triggering receptor 3)
- LOC116410507 (natural cytotoxicity triggering receptor 3-like)
- LOC116410505 (natural cytotoxicity triggering receptor 3-like)
- MGC147231 (uncharacterized protein MGC147231)
- LOC116410508 (uncharacterized LOC116410508)
- LOC116410509 (natural cytotoxicity triggering receptor 3-like)
- ncr3 (natural cytotoxicity triggering receptor 3)
- LOC116410504 (natural cytotoxicity triggering receptor 3-like)

Further genes annotated to more specific terms (3):
- cadm1 (cell adhesion molecule 1)
- crtam (cytotoxic and regulatory T cell molecule)
- LOC101734126 (cell adhesion molecule 2-like)
